Organism: Rattus norvegicus
Source: Alliance of Genome Resources disease annotations
Evidence codes: IEA electronic annotation

Associated genes (1):
- Hmgcs1 (3-hydroxy-3-methylglutaryl-CoA synthase 1): implicated via orthology, IEA based on HMGCS1 (Hsa)

Disease: congenital myopathy 28
A congenital myopathy characterized by exercise intolerance and early fatigue that has material basis in homozygous or compound heterozygous mutation in the 3-hydroxy-3-methylglutaryl-CoA synthase 1 gene on chromosome 5p12.
Identifier: DOID:0061259
Synonyms: congenital myopathy 28 with rigid spine
Parent terms: is a autosomal recessive disease; is a congenital myopathy
